MKS complex
Homo sapiens, HGNC gene groups

References: PMID:21422230, PMID:21725307.

Identifier: HGNC group 1545

Members (10):
B9D1, B9D2, CC2D2A, CEP290, MKS1, RPGRIP1L, TCTN1, TCTN2, TMEM231, TMEM67
